abnormal male germ cell morphology
Mus musculus (genes given as human orthologs), Harmonizome dataset MPO Gene-Phenotype Associations

A structural anomaly of a male reproductive cell. (Human Phenotype Ontology, HP_0012863)

Link: http://www.informatics.jax.org/searches/Phat.cgi?id=MP:0006362
Set type: phenotype
Association: gene-phenotype associations from phenotyping studies of knockout mice
Measurement: association by various assays depending on phenotype

Genes (432):
ITPA NR2C2 SLC25A31 MSH4 TDRD5 CREM TNP2 CCNE2 HORMAD1 CSNK2A2 TNF DAZ2 BCL6 NUPR1 RBM5 WIPF3 ATM PLEKHA1 HMGA2 RAD21L1 SAFB MYBL1 DND1 MEIOB PIWIL2
LHCGR USP1 PROKR2 DYNLT2 SH2B1 BUB1 CHTF18 RLN1 ODF1 FKBP4 FANCM PICK1 MLH3 MAN2A2 GTF2A1 HCN2 TEKT3 KL DAZAP1 INPP5B SLC12A2 MCM8 TBC1D20 CDK4 APAF1
FOXI1 TEKT4 SGO2 ODF2 SLC19A2 ING2 GNPAT MLH1 ADCY10 FANCD2 VPS54 RSPH1 HELQ CNOT7 FHL5 CADM1 BMP8B DMRT1 ENO4 RABL2A GPX4 NCOA2 VRK1 TMF1 ESR1
MNS1 RBP4 PRDM9 HIP1 SPAG16 SYCP2 GALNTL5 PSMC3IP EXO1 CDC20 CIT PRDM1 LHB RNF17 AR HERC2 HSD17B4 CSF1R FANCL NSUN7 BOLL NME5 BRCA1 SOX3 MEI4
LAMA2 TDRD1 ZFX ELOVL2 TBXT RARA CCDC169-SOHLH2 BGLAP SYCE1 FADS2 PLD6 ATAT1 BSG CUL4A HOOK1 HMGB2 KATNB1 PIP5K1A HMGA1 CNBD2 BBS4 NPHP4 JMJD1C IMMP2L AURKB
ETV5 EWSR1 ATP1A4 SYCP1 TSSK6 PRSS21 AFF4 LHX3 IKBKG SPATA22 RXFP2 CKS2 HORMAD2 SLC4A2 HOXA11 UBE2B HSPA4 RIMBP3 DHH OVOL1 CSF1 GRID2 BTRC LMNA SPEM1
MAP2 TTLL5 NEURL1 GBA2 SEPTIN12 BMP8A PIN1 AGTPBP1 BCL2L2 OAZ3 TEX15 PDS5B EIF4G3 FKBP6 STYX PIWIL4 PSAP GPX5 GHR ADIPOR2 FOXN1 FSHR YBX2 DNAJA1 TDRD6
NPHP1 AKAP4 GJA1 STAG3 NUP210L STX2 CAMK4 SOX8 CST3 MAP7 EHD1 OCA2 FOXP3 PUM1 CCNA1 BBS1 MGAT2 GOLGA3 SIAH1 BAX PFDN5 RANBP9 KDM4D KISS1 MAD2L2
KDM2B ALKBH1 H1-7 KIT NXF2 TDRKH VHL CENPB SPEF2 PANK2 NR0B1 P2RX1 TDRD9 BRCA2 TNP1 AKAP9 FABP9 KMT2E SLIRP SEPTIN4 DPY19L2 SIX5 FANCC SMC1B NPC1
CHD5 LIMK2 CLCN2 TEKT2 STRBP CATSPER3 LIN28A HOXA10 SPAG9 SPINK2 UBE3A MSH5 EPB41L2 NANOS3 YBX3 CYP19A1 KATNAL1 TERB1 ADAD1 CREB3L4 GTSF1 SEC23IP GGT1 GALNT3 ZFP42
CPEB1 RAD18 HERC4 ADGRG2 SERPINA5 SPESP1 MCPH1 BBS2 DDX4 TSN KITLG USP2 SIRT1 ARL6 DMRTC2 SMPD1 PAFAH1B1 ZPBP2 SLC26A4 KISS1R CDK2 MEI1 HSP90AA1 AGPS SGPL1
ASPM ZBTB16 QKI PHYH TBPL1 ACOX1 AHR STRA8 VDR TGFB2 SLX4 TPGS1 UBR2 PRND TAF4B UBB REC8 GNRHR FSHB RANBP1 AGFG1 ADRA1B RAD51C OPRM1 CDKN2D
TAF7L DPCD MEIG1 PMS2 PLA2G3 PIWIL1 ASZ1 LMTK2 TARBP2 TERC ZGLP1 NPEPPS ZC3HC1 INSL3 BRDT APOB CLDN11 RXRB MCM9 AK7 MDC1 ARL4A PRNP SPACA1 NANOS2
MKKS KRT19 INSL6 LRP8 TSC22D3 CATSPERD ROR2 SELENOP KDM3A NKD1 WT1 DDR2 TALDO1 SPMAP2 IDO1 PRM1 SUN1 PTH2 CAPZA3 IP6K1 SCN8A TTLL1 RNF168 SOX2 CLPP
CD59 GOPC MAP3K4 EHD4 LRAT RNF8 FYN GAMT GAL3ST1 CSTF2T PLK4 CIP2A WDR48 MORC1 LOC101929327 CCNB1IP1 KCNJ6 RXFP1 SYCE3 CBX3 NR5A1 MOV10L1 PSME4 PRDX4 MAEL
JAM3 PPM1D ROS1 E2F6 ADRM1 PHF13 SCMH1 EGR1 CATSPER4 JUND ARHGDIA ZPBP CCND2 BRWD1 NHLH2 HSPA4L HSF2 RBM44 ADAMTS2 CLIP1 EGR4 AKT1 PATZ1 LIPE SPAG6
CYP17A1 VDAC3 CDK16 GMCL1 TPST2 BUB1B CYP26B1 ALKBH5 AGO4 SPO11 LPIN1 M1AP SYCP3 PRM2 DNMT3L DMC1 SLC26A8 UTP14C FOXJ1 SBF1 AURKC TASP1 POLG TEX14 CIB1
AMPH NECTIN2 PPP1CC CIRBP CELF3 ACVR2A PAFAH1B2
